Compounds and their targets, DGIdb
Organism: Homo sapiens

GA-NODAGA-LM3: SSTR2 (inhibitor; GuideToPharmacology)
DOTA-JR11: SSTR2 (inhibitor; GuideToPharmacology)
ANALOG 31 [PMID:18543899]: SSTR2 (inhibitor; GuideToPharmacology)
ANALOG 30 [PMID:18543899]: SSTR2 (inhibitor; GuideToPharmacology)
BASS ANTAGONIST: SSTR2 (inhibitor; GuideToPharmacology)
ANALOG 3 [PMID:18543899]: SSTR2 (inhibitor; GuideToPharmacology)
ANALOG 32 [PMID:18543899]: SSTR2 (inhibitor; GuideToPharmacology); SSTR4 (inhibitor; GuideToPharmacology)
BN-81,674: SSTR3 (agonist; GuideToPharmacology)
L-796,778: SSTR3 (agonist; GuideToPharmacology)
[125I]TYR7-SST3-ODN-8: SSTR3 (agonist; GuideToPharmacology)
BN-81,644: SSTR3 (agonist; GuideToPharmacology)
BIM 23058: SSTR3 (agonist; GuideToPharmacology)
BIM 23050: SSTR3 (agonist; GuideToPharmacology); SSTR1 (agonist; GuideToPharmacology); SSTR5 (agonist; GuideToPharmacology)
BIM 23068: SSTR3 (agonist; GuideToPharmacology); SSTR4 (agonist; GuideToPharmacology); SSTR2 (agonist; GuideToPharmacology)
BIM 23030: SSTR3 (agonist; GuideToPharmacology); SSTR5 (agonist; GuideToPharmacology); SSTR2 (agonist; GuideToPharmacology)
MK-4256: SSTR3 (inhibitor; GuideToPharmacology)
ACQ090: SSTR3 (inhibitor; GuideToPharmacology)
SST3-ODN-8: SSTR3 (inhibitor; GuideToPharmacology)
PRL-2970: SSTR3 (inhibitor; GuideToPharmacology); SSTR5 (inhibitor; GuideToPharmacology)
CNTX-0290: SSTR4 (TTD)
L-803,087: SSTR4 (agonist; GuideToPharmacology)
H-C[CYS-PHE-LAGL(NβME,BENZOYL)-DTRP-LYS-THR-PHE-CYS]-OH: SSTR4 (agonist; GuideToPharmacology)
β3-TETRAPEPTIDE: SSTR4 (agonist; GuideToPharmacology)
BIM 23295: SSTR4 (agonist; GuideToPharmacology)
J-2156: SSTR4 (agonist; GuideToPharmacology)
H-C[CYS-PHE-LAGL(NβME,BENZOYL)-TRP-LYS-THR-PHE-CYS]-OH: SSTR4 (agonist; GuideToPharmacology)
H-C[DCYS-PHE-LAGL(NβME,BENZOYL)-DTRP-LYS-THR-PHE-CYS]-OH: SSTR4 (agonist; GuideToPharmacology)
NNC269100: SSTR4 (agonist; GuideToPharmacology)
[125I]TYR11-SRIF-14: SSTR4 (agonist; GuideToPharmacology); SSTR5 (agonist; GuideToPharmacology)
BIM 23056: SSTR5 (agonist, inhibitor; GuideToPharmacology); SSTR2 (agonist; GuideToPharmacology); SSTR3 (agonist; GuideToPharmacology)
BIM 23268: SSTR5 (agonist; GuideToPharmacology)
BIM 23313: SSTR5 (agonist; GuideToPharmacology)
BIM 23060: SSTR5 (agonist; GuideToPharmacology); SSTR2 (agonist; GuideToPharmacology)
BIM 23059: SSTR5 (agonist; GuideToPharmacology); SSTR2 (agonist; GuideToPharmacology)
BOC-ATE: SSTR5 (agonist; GuideToPharmacology); SSTR2 (agonist; GuideToPharmacology); SSTR3 (agonist; GuideToPharmacology)
[111IN,90Y]DOTA-LAN: SSTR5 (agonist; GuideToPharmacology); SSTR2 (agonist; GuideToPharmacology); SSTR3 (agonist; GuideToPharmacology)
[111IN]DOTA-BOC-ATE: SSTR5 (agonist; GuideToPharmacology); SSTR2 (agonist; GuideToPharmacology); SSTR3 (agonist; GuideToPharmacology)
[111IN,90Y]DOTA-NOC: SSTR5 (agonist; GuideToPharmacology); SSTR3 (agonist; GuideToPharmacology); SSTR2 (agonist; GuideToPharmacology)
NOC-ATE: SSTR5 (agonist; GuideToPharmacology); SSTR3 (agonist; GuideToPharmacology); SSTR2 (agonist; GuideToPharmacology)
S5A1: SSTR5 (inhibitor; GuideToPharmacology)
